Organism: Sus scrofa
Source: miEAA, GO Annotations indirect mature

microRNAs (2):
ssc-miR-187 ssc-miR-130b-3p

microRNA set: nucleus (GO:0005634)
